SCaBER
Homo sapiens, Enrichr library DepMap WG CRISPR Screens Broad CellLines 2019

Set type: genes whose CRISPR knockout reduces the fitness of a cancer cell line
Resource: https://depmap.org/

Genes (361):
MCRS1 GOLGA8N NAA30 TP63 SOCS3 GGT6 PCNX3 KIF22 H3C1 ESPN DNAH1 CTU1 ARID2 ATG2A TM2D3 CEP55 CD2BP2 ZGRF1 COMT CDC42EP2 ARF6 RANBP1 DPM1 TYMS KLHDC1
FAM220A BTF3 RAD1 PTP4A1 ALDH3B2 OST4 RBM33 RBX1 POC1A POLR1G RNF41 MAD2L1BP SNRPA HAPLN2 RMI2 SNRPB2 STN1 EGLN1 DDX19B PEF1 ZNF133 CIT PTAR1 USP18 CHST4
GEMIN2 NBPF6 EIPR1 CTC1 EGFR MUS81 IQCC CCDC106 SCRN2 ABCG1 ZDHHC8 CIAO2A NFKB2 SYNPO2L EHBP1L1 TRAPPC2L TIPRL ZC3H11A TSR3 AXIN1 WRAP73 VPS54 SCYL1 MRPL37 ATP6V0D1
DIPK1A SLC25A28 ESRRA LCN10 RGPD2 GIGYF2 OXSM AREL1 RSAD1 ANKRD11 TMEM165 SPTSSA STK35 ZNF24 TEAD3 SPICE1 STXBP3 TUBD1 PXN C16orf86 PPP6R3 IRF2 PACS1 FBXO11 TIMM17A
TSPAN17 TMED1 BICD2 MINDY2 LTB4R2 FIS1 TEFM PLAC8 CTBP2 CBLN3 ZDHHC22 YAP1 CSDE1 RSU1 OR4D10 SCGB1D1 AP1G2 UBE2O SLC4A5 NCDN REC8 ELP4 FOSL1 KHSRP SERINC4
KLHL40 SGPP1 ASS1 LEMD2 MAP3K11 TRIM9 BIRC6 FOXL2 ALG6 NISCH PSMF1 MYLK2 GPR137 SEPTIN2 PFDN4 DERL2 MGAT1 TFPT ALG8 P2RY6 VPS52 DNAJB6 LRP5 BRAT1 PABIR1
CLDN19 RBM18 ASB6 TVP23C RIPK3 ZNF169 RMND5A HNRNPF CKAP2L CCDC144NL RPL13A FAM161B CNIH2 INS FDX2 ILK CERCAM EFR3A FIBP BCL2L2 H3C12 ERBB2 RELA CYB5R4 SETD5
TIPARP OGG1 XTBD1 CIZ1 TAF3 WWTR1 UFSP2 C6orf15 MARCHF5 DHX29 SNAI2 TRMT6 RBM4 TOX4 CCNC RBM5 C18orf32 YPEL1 CDC42SE1 H2BC15 DNAJC13 COG6 NDUFS8 DISP2 ARMC5
MLX TMED5 PRMT7 SETD1B GPHA2 SREBF1 BIRC2 PRP4K ARHGEF7 LIN52 CTSW TRMT61A TM2D2 TRIM28 B3GNT4 DIDO1 CABP4 DPH1 TM7SF2 TEPSIN KCNK12 SYNCRIP UTP6 ATP13A1 ACTR5
EEF1E1 XYLT2 PIGB LCMT2 CKAP2 TNPO1 NUP58 ANKRD17 INO80B LIMS1 SLFNL1 TBL1XR1 ABCD4 RBM23 RRAGC PRODH MGAT2 PTPN1 NDUFB7 CCDC78 MEX3A SCRT1 PITRM1 LTBP3 LCMT1
CLK2 SNX32 MAFF UCHL5 STAMBP ASF1B PNISR LCN8 CYFIP1 LCN6 DNAJB12 TFAP4 EIF4E2 LRFN4 EAF1 GTF3C3 WRAP53 ELOVL1 PYGM TBP RRAGA ITGA3 DPM3 GANAB IGSF3
SPAG5 ZNF335 INTS12 COXFA4L2 OR4N2 CENPP MT2A BRD2 ACSL3 BATF2 UBE2K DOLPP1 ZNHIT1 SPOCD1 ADPRS RASGRP2 RHEB GPR61 E2F3 TIGD1 LRRC1 KCNK4 ARHGAP5 ARPC2 ASF1A
XPOT CEP135 NAA40 RAB35 NUMB RAB1B TRANK1 LARP1 ASPM PSAT1 PPP1R14B TIAL1 NEMF CAPRIN1 CDK12 GAB2 SYT12 RNF169 SYVN1 P4HA3 CEPT1 PIK3CA RRAD UBE3D GOLGA6L6
VRTN BRMS1 ITGB1 XRCC1 ZNRD2 NSRP1 CEP68 TASOR2 CCDC144A LIN54 RAB18 SLC35B2 LRRC10B NKX2-5 TRAF2 STX4 DDX39B CEP295 BEND3 CTSF ATP6V0E1 TBC1D28 GRK2 SCGB2A1 UBA6
TECR ACTL7A FGFR1OP2 SLC71A1 TNFSF10 RNF31 MARK2 CEP152 FBXO7 HAO2 NRBF2
